NFIA
Homo sapiens, miEAA, miRTarBase mature

microRNAs (28):
- hsa-miR-100-5p
- hsa-miR-103a-3p
- hsa-miR-107
- hsa-miR-124-3p
- hsa-miR-181b-5p
- hsa-miR-190a-3p
- hsa-miR-193b-3p
- hsa-miR-19a-3p
- hsa-miR-19b-3p
- hsa-miR-21-5p
- hsa-miR-223-3p
- hsa-miR-29a-3p
- hsa-miR-302b-3p
- hsa-miR-3145-5p
- hsa-miR-335-3p
- hsa-miR-3662
- hsa-miR-382-5p
- hsa-miR-3924
- hsa-miR-424-5p
- hsa-miR-4311
- hsa-miR-4446-5p
- hsa-miR-4496
- hsa-miR-4662a-3p
- hsa-miR-4755-5p
- hsa-miR-5006-3p
- hsa-miR-5011-5p
- hsa-miR-519d-5p
- hsa-miR-6883-3p
